lanosterol synthase activity
Candida albicans SC5314, Gene Ontology annotations

Catalysis of the reaction: (S)-2,3-epoxysqualene = lanosterol. This is a cyclization reaction that forms the sterol nucleus.

Identifier: GO:0000250
Synonyms: 2,3-epoxysqualene-lanosterol cyclase activity; OSC; oxidosqualene-lanosterol cyclase activity; oxidosqualene:lanosterol cyclase activity
Parent terms: is a oxidosqualene cyclase activity
Aspect: molecular function
Evidence codes: IBA biological aspect of ancestor; IGI genetic interaction; ISS sequence or structural similarity

Genes annotated directly (1):
- ERG7 (lanosterol synthase): enables, IGI with SGD:S000001114 PMID:2185141; IGI with SGD:S000001114 PMID:8486282; ISS PMID:2185141; ISS PMID:8486282; 1 more
